Organism: Homo sapiens
Source: Harmonizome dataset GeneRIF Biological Term Annotations
Set type: biological term
Association: gene-biological term associations from literature-supported statements describing functions of genes
Measurement: association by literature curation

Genes (51):
ADAM33, APOA1, APOE, ATF2, CCL17, CD14, CEBPA, CFTR, CTLA4, CTSD, CXCL8, EGFR, F2R, F2RL1, FCER2, FGD4, FHIT, FN1, FOXP3, GC, GNAI1, IDO1, IFNG, IGHE, IL10,
IL13, IL4, IL4R, IL6, IL9, IRAK4, MMP1, MRC1, MTHFR, NOS2, P2RY12, PLD1, PRKCA, PRKCE, RHOA, RIOX2, RNASE3, SERPINE1, SFTPA1, SFTPD, SLC11A1, TGFB1, TLR2, TLR5, TNF,
TP53

Gene list: dust
